Organism: Homo sapiens
Source: ChEA3 tissue library, lymphatic
Content: genes co-expressed with the factor in samples of this tissue

Co-expressed genes (300):
ZSCAN12, ZNF43, CTD-2245F17.3, ZNF417, LNPEP, ZNF256, ZNF701, ZNF141, ZNF519, ZNF28, ZNF776, SMG1, CEP97, DDX6, BTBD18, ZNF708, RPS6KB1, ZNF594, ZNF619, MORC3, RBM12B, NCOA3, ZNF321P, KCNRG, GSG1,
TCEANC2, ZNF791, ANKRD44, CENPC, ZNF737, ZNF17, SON, LRRC37A15P, MED28, PROX2, MCPH1, KDM5A, ZNF493, NCOR1, ZNF626, AMBRA1, ZNF790, ZNF506, AKAP11, ZNF585A, ZNF805, ZIK1, RP11-34E5.4, SLC38A1, CTD-2207O23.3,
CTB-134H23.3, ZNF557, DMAC2L, RP11-10O17.1, NSD1, ZFP82, SPDYE5, INO80D, ZNF782, ZNF8, ZNF268, TMEM154, SP110, IKZF3, ZNF765, INPP5B, CNTRL, ZNF525, ATP9B, TNRC6B, ZNF808, BCOR, GPATCH2L, ZNF793, RHBDD1,
TYW5, ZNF586, ZNF714, DOCK8, L3MBTL1, KANSL1, ZNF813, MGA, ZNF134, TTN, NCKAP1L, PGBD4, CDK12, CTB-133G6.1, ZC3H11D, GVINP1, ODCP, RSBN1, RESF1, ZNF207, SCAF11, BOD1L1, STK4, TLR1, RP11-950K24.2,
ZNF234, WNT2B, ZNF33A, SPDYE3, LRIG2, SMG1P1, LRCH3, ZNF66, AGO3, SLC35E2A, C4orf36, RP11-144H23.2, AFG1L, ESR2, GRK3, USP37, LRRC37A4P, ZNF507, CEP152, RP11-288K12.1, AKAP13, MR1, ZNF233, METTL16, RP11-226E21.4,
KMT2A, PPP5D1P, PHC3, RAD54L2, ZNF441, ZNF674, BLOC1S5, CLLU1, AL023806.1, NCBP3, ZNF566, RP11-274B21.1, MEAK7, ORC2, KRIT1, AC024560.3, TUT4, CCDC141, PCDHA4, BIRC6, STAG3L3, ATF7IP, DDHD1, POLK, DOCK10,
RP11-12J10.3, PIK3CG, FNDC9, TLR7, USF3, RAD9B, MAP3K1, LIN54, XRN1, VCPIP1, CYSLTR1, TAS2R18P, YBX1P8, ZNF669, ZNF740, LCOR, ZNF407, SP4, PTCD2, CCDC142, EFL1, TRANK1, RP11-635N19.2, ZNF107, NPIPB9,
TTC34, ZBTB24, MCM9, GANC, RAD51B, CFAP92, CCDC32, GTF2IP12, ZNF660, PHIP, TRIM38, ZNF329, CYB5R5, ANKRD12, SP140, ZNF100, ZNF844, DRC3, ZNF665, RP11-18B3.2, RPL7P52, DOP1A, AC140076.1, BMF, VPS13B,
NIN, ZBTB1, NEK5, USP34, ZNF675, TRDMT1, DNASE1, ZNF418, CTD-2010I16.1, LRRC37A, LRRC37A17P, DMXL1, CTD-2012J19.1, SLX4IP, SENP1, FTO, ZNF860, BPTF, ZDHHC2, MYCBP2, RP11-797H7.1, RHD, ANKRD36C, ASH1L, ZNF398,
ZNF583, RP11-380G5.3, FRYL, ZNF852, RP11-430L17.1, P2RX5-TAX1BP3, ZNF253, ZFYVE26, RIMKLBP2, ZNF510, PRDM2, ZNF568, RP1-168P16.3, RPS16P5, GINS4, LINC01347, CTD-2192J16.20, AQR, DOCK2, KLHL33, ZNF264, ZNF254, ZNF621, RP11-162A12.3, AP000769.1,
RFX5, ITPR1, PTPN2P1, DLEU1, XKR9, SPG11, GMEB1, GPR37L1, AC011933.2, AP5M1, SETX, FABP2, TMEM161B, ZNF573, ZNF184, COL19A1, TLR6, SYNRG, ZC3H6, TRIM72, ARID1B, FAM13B, VPS13C, SPATA32, INPP5D,
LYRM7, TPMTP2, RNFT2, SMG1P7, ZNF564, WDR70, CROCCP3, G2E3, BTBD6P1, CWF19L1, TMEM131L, TLK2, LINC02898, ATR, PARP15, GS1-124K5.2, RP11-44D5.1, USP6NL, PPP1R26P1, ZNF527, HLA-V, ZNF717, UBOX5, LRRC37A9P, RP11-564A8.4

Transcription factor: ZNF551 (zinc finger protein 551)
